GO term: sucrose biosynthetic process
Species: Arabidopsis thaliana
Database: Gene Ontology annotations
Description: The chemical reactions and pathways resulting in the formation of sucrose, the disaccharide fructofuranosyl-glucopyranoside.
Identifier: GO:0005986
Synonyms: sucrose anabolism; sucrose biosynthesis; sucrose formation; sucrose synthesis
Parent terms: is a sucrose metabolic process; is a disaccharide biosynthetic process
Aspect: biological process
Evidence codes: IBA biological aspect of ancestor; IDA direct assay; IEA electronic annotation; IGI genetic interaction; IMP mutant phenotype

Genes annotated directly (7):
- AT3G58560 (DNAse I-like superfamily protein): acts upstream of or within, IGI with AT3G58560 PMID:25630334
- ATSPS4F (Sucrose-phosphate synthase family protein): involved in, IGI with SPS1F PMID:24994761; IBA; IEA
- FBP (Inositol monophosphatase family protein): acts upstream of or within, IMP PMID:10998187
- SBPASE (sedoheptulose-bisphosphatase): acts upstream of or within, IDA PMID:15863701
- SPS1F (sucrose phosphate synthase 1F): involved in, IBA; IEA
- SPS2F (sucrose phosphate synthase 2F): involved in, IGI with ATSPS4F PMID:24994761; IBA; IEA
- SPS3F (sucrose phosphate synthase 3F): involved in, IBA; IEA

Genes annotated directly: involved in, IEA (4):
- SPP1
- AT3G54270 (sucrose-6F-phosphate phosphohydrolase family protein)
- SPP2 (sucrose-6F-phosphate phosphohydrolase 2)
- AT2G35840 (Sucrose-6F-phosphate phosphohydrolase family protein)
